# KHK

Organism: Homo sapiens
Source: miEAA, miRTarBase mature

microRNAs (2):
- hsa-miR-26b-5p
- hsa-miR-375-3p
